Organism: Caenorhabditis elegans
Source: Alliance of Genome Resources curated wild-type expression

Genes expressed here (3):
- egl-18 (Putative transcription factor egl-18): (Nematoda Life Stage, in situ reporter) PMID:11532911
- elt-6 (Transcription factor elt-6): (Nematoda Life Stage, in situ reporter) PMID:11532911
- ten-1 (EGF-like domain-containing protein;Teneurin-1;Tox-GHH domain-containing protein): (Nematoda Life Stage, in situ reporter) PMID:15936327

Structure: ABplpapapa
embryonic cell
Identifier: WBbt:0005908
Parent terms: is a embryonic cell
